# WL-179356

Organism: Homo sapiens
Source: Probes & Drugs

Targets (9):
- HPGD (15-hydroxyprostaglandin dehydrogenase): biochemical pActivity 4.9
- HTT (huntingtin): biochemical pActivity 5.0
- KDM4E (lysine demethylase 4E): biochemical pActivity 4.45
- LMNA (lamin A/C): biochemical pActivity 4.95
- MAPT (microtubule associated protein tau): biochemical pActivity 5.5
- NPC1 (NPC intracellular cholesterol transporter 1): biochemical pActivity 5.4
- RAB9A (RAB9A, member RAS oncogene family): biochemical pActivity 5.95
- RORC (RAR related orphan receptor C): biochemical pActivity 5.48
- SMN1 (survival of motor neuron 1, telomeric): biochemical pActivity 5.6
